# GATAD2B

Organism: Homo sapiens
Source: Harmonizome dataset Pathway Commons Protein-Protein Interactions
Set type: interacting protein
Association: protein-protein associations from low-throughput or high-throughput protein-protein interaction data
Measurement: association by data aggregation

GATA zinc finger domain containing 2B.  (NCBI Entrez Gene Database, 57459)

Genes (684):
ABCF1, ABCF3, ACADM, ACIN1, ACTB, ACTL6A, ACTR1A, ACTR2, ADH5, ADNP, AFG2A, AFG2B, AHNAK, ANAPC1, ANLN, ANXA7, AP1B1, AP3B1, APBB1IP, API5, APPL1, AQR, ARAP1, ARCN1, ARF4,
ARF5, ARFGEF2, ARHGEF1, ARHGEF2, ARID1A, ARID4A, ARID4B, ARID5B, ATM, ATR, ATRX, AURKA, AURKB, BABAM1, BAZ1A, BBX, BCAS2, BCL11A, BCL11B, BCL7C, BCLAF1, BEND3, BLM, BRD8, BRIX1,
BRMS1, BRMS1L, BTAF1, BUB1, BUB1B, BUB3, BZW1, BZW2, CAND1, CAPG, CAPZA1, CCNB1, CCNT1, CCT2, CCT3, CCT4, CCT5, CCT6A, CCT7, CCT8, CDC16, CDC23, CDC27, CDC5L, CDC73,
CDK1, CDK12, CDK2AP1, CDK2AP2, CDK3, CDK9, CDKN2AIP, CDYL, CHAMP1, CHD1L, CHD2, CHD3, CHD4, CHD7, CHD8, CHEK1, CHERP, CKAP5, CLP1, CNOT1, COPA, COPB1, COPB2, COPG1, COPG2,
COPS3, COPS5, COPS6, CPNE3, CPSF1, CPSF2, CPSF3, CPSF4, CPSF7, CSE1L, CSK, CSNK2A1, CSNK2B, CSTF3, CTBP1, CTNNA1, CTPS1, CTTN, CUL1, CWC22, DCTN1, DCTN2, DDX1, DDX17, DDX19A,
DDX19B, DDX21, DDX23, DDX39A, DDX39B, DDX3X, DDX41, DDX42, DDX46, DDX5, DEPDC7, DHX15, DHX8, DHX9, DIAPH1, DIAPH3, DIDO1, DMAP1, DNAJA1, DNAJC13, DNM1L, DNM2, DNTTIP1, DOCK1, DOCK2,
DPF2, DRG1, DSP, DYNC1H1, DYNC1LI2, EBNA1BP2, ECPAS, EED, EEF1A1, EEFSEC, EFTUD2, EHD1, EHD4, EHMT1, EHMT2, EIF2S1, EIF2S2, EIF2S3, EIF3E, EIF3G, EIF3H, EIF3I, EIF3L, EIF4A1, EIF4A3,
EIF4G2, EIF5B, ELAVL1, EMSY, ENAH, EPPK1, EPS8L2, ESD, ETF1, ETV6, EXOC1, EXOC2, EXOC3, EXOC4, EXOC5, EXOC7, EXOSC10, EXOSC6, FANCI, FASN, FEN1, FERMT1, FHOD1, FIP1L1, FOXP1,
FOXP2, FUBP1, FUS, FYTTD1, G3BP2, GATAD1, GATAD2A, GCN1, GEMIN4, GNA14, GSDME, GSE1, GSPT1, GTF2I, GTF3C1, GTF3C2, GTF3C3, GTF3C4, GTPBP4, GULP1, H2AC1, H2AC12, H2AC13, H2AC14, H2AC19,
H2AC20, H2AC21, H2AC25, H2AC4, H2AC6, H2AC7, H2BC1, H2BC11, H2BC12, H2BC13, H2BC14, H2BC15, H2BC17, H2BC18, H2BC21, H2BC26, H2BC3, H2BC5, H2BC7, H2BC9, H3C15, H3C2, H4C6, HBS1L, HDAC1,
HDAC2, HDIP1, HDLBP, HELLS, HIP1R, HIRA, HLTF, HMG20A, HMG20B, HNRNPA0, HNRNPA1, HNRNPA2B1, HNRNPA3, HNRNPAB, HNRNPC, HNRNPD, HNRNPF, HNRNPH1, HNRNPK, HNRNPM, HNRNPR, HNRNPU, HNRNPUL2, HSP90AA1, HSP90AB1,
HSP90B1, HSPA12A, HSPA5, HSPA8, HSPB1, HSPD1, HTATSF1, IDH2, IK, IKZF1, IKZF2, ILF2, ILF3, ILK, ING1, ING2, INTS1, INTS12, INTS13, INTS3, IPO5, IPO9, IQGAP1, IRF2BPL, KAT2B,
KDM1A, KDM5A, KHDRBS1, KIF11, KIF21A, KIF27, KIF2C, KIF4A, KIFBP, KIFC1, KMT2D, KPNA1, KPNA2, KPNA3, KPNA4, KPNA6, KPNB1, KTI12, LBR, LDLRAP1, LIMS1, LMNA, LRRC40, LRRC47, LRWD1,
LUC7L2, MAD1L1, MAGED2, MAP2K2, MAP2K3, MAP2K7, MATR3, MBD2, MBD3, MCM4, MDN1, MED4, METTL13, MIDEAS, MIER1, MIER2, MIER3, MLH1, MLKL, MORF4L1, MORF4L2, MRE11, MSH2, MSH6, MTA1,
MTA2, MTA3, MTHFD1, MVP, MYH9, MYO15B, NACC1, NARS1, NBN, NCAPD2, NCAPG, NCAPH, NCOR1, NCOR2, NDC80, NDUFA2, NDUFA7, NELFB, NELFCD, NFIC, NIBAN2, NIPBL, NOLC1, NONO, NOTCH1,
NR2C2, NR2F2, NR2F6, NSF, NSUN5, NUCLEOLIN, NUDC, NUF2, NUP153, NUP155, NUP37, OLA1, ORC2, ORC3, OXSR1, PABPC1, PABPN1, PAK1, PAK4, PARK7, PARP4, PARVA, PARVB, PAXIP1, PBRM1,
PCBP2, PCF11, PDCD6IP, PDLIM7, PELP1, PFDN2, PFDN5, PFDN6, PFKM, PFKP, PHF12, PHF21A, PHGDH, PICALM, PIK3R4, PKN2, PKP3, PLAA, PLEC, PLK1, PLOD1, PLRG1, PNN, POGZ, POLD1,
POLE, POLR1C, POLR2A, POLR2E, POLR3D, PPP1CA, PPP2R1A, PPP2R1B, PRKAB2, PRKAG1, PRKDC, PRPF19, PRPF40A, PRPF6, PRPF8, PSMC1, PSMC2, PSMC3, PSMC4, PSMC5, PSMC6, PSMD1, PSMD11, PSMD12, PSMD13,
PSMD2, PSMD3, PTBP1, PUF60, PUM2, PURA, PWP1, PWP2, PWWP2A, RACGAP1, RAD18, RAD21, RAD50, RAE1, RALY, RANBP2, RANGAP1, RB1, RBBP4, RBBP5, RBBP7, RBM10, RBM14, RBM15, RBM17,
RBM39, RBM4, RBM45, RBMX, RCOR1, RCOR2, RCOR3, RERE, RFC2, RFC3, RFC4, RFC5, RIF1, RING1, RIOK1, RNF168, RNF169, RNF2, RNF4, ROCK2, RPL12, RPL13, RPL19, RPL22, RPL23A,
RPL3, RPL31, RPL36, RPL4, RPL7A, RPL8, RPLP0, RPS14, RPS18, RPS19, RPS25, RPS3, RPS6KA4, RPS6KB2, RREB1, RTCB, RUVBL1, RUVBL2, SAP130, SAP30, SAP30L, SART1, SCYL2, SEC23B, SEC31B,
SEH1L, SEPTIN7, SEPTIN9, SETX, SF3A1, SF3A3, SF3B1, SF3B2, SF3B3, SF3B4, SFPQ, SHOC2, SHROOM3, SIN3A, SIN3B, SINHCAF, SLC3A2, SMAD2, SMARCA2, SMARCA5, SMARCAD1, SMARCB1, SMARCC1, SMARCC2, SMARCD1,
SMARCE1, SMC1A, SMC2, SMC3, SMC4, SMCHD1, SMN2, SND1, SNRNP200, SNRNP40, SNRNP70, SNRPB2, SNRPD3, SNUPN, SNW1, SOX2, SPTAN1, SPTBN1, SQSTM1, SRP19, SRP54, SRP68, SRP72, SRRM1, SRRM2,
SRSF1, SRSF11, SRSF2, SRSF3, SRSF5, SRSF6, SRSF7, SSRP1, STAG1, SUDS3, SUGT1, SUMO1, SUMO2, SUPV3L1, SUZ12, SYMPK, SYNCRIP, TAF12, TAF1A, TAF1B, TAF1C, TAF1D, TAF9, TAOK1, TARDBP,
TBL1XR1, TBP, TCP1, THOC1, THOC2, THRAP3, TIAL1, TLN1, TMPO, TNRC18, TOX4, TRAP1, TRERF1, TRIM28, TRIP12, TRIP13, TRMT61A, TRUB1, TSG101, TSR1, TTK, TUBA3E, TUBA4A, TUBB, TUBB1,
TUBB3, TUBB4B, TUBG1, TUBGCP2, TUBGCP3, TUFM, TWF1, TXNDC5, U2AF1, U2AF2, U2SURP, UBA2, UBA5, UBC, UBE2M, UBE2N, UBE2Q1, UBL4A, UBTF, UCHL5, UNC45A, UPF1, UPF2, USP39, USP48,
VASP, VBP1, VIM, VPS33B, VRK1, WAPL, WDR18, WDR33, WDR5, WIZ, XPO6, XRCC6, XRN2, YBX3, YTHDC2, YY1, ZBTB1, ZBTB2, ZBTB33, ZC3H11A, ZMYM2, ZMYM3, ZMYND8, ZNF217, ZNF326,
ZNF512B, ZNF516, ZNF521, ZNF592, ZNF609, ZNF638, ZNF687, ZNF827, ZNHIT6

Link: http://www.ncbi.nlm.nih.gov/gene/57459
